Organism: Macaca mulatta
Source: Gene Ontology annotations
Aspect: biological process
Evidence codes: IBA biological aspect of ancestor; IEA electronic annotation

Genes annotated directly (2):
- PPIF (peptidylprolyl isomerase F): involved in, IBA; IEA
- ALKBH7 (alkB homolog 7): involved in, IEA

GO term: regulation of mitochondrial membrane permeability involved in programmed necrotic cell death
Any regulation of mitochondrial membrane permeability that is involved in programmed necrotic cell death.
Identifier: GO:1902445
Synonyms: regulation of transport across mitochondrial membrane involved in programmed necrotic cell death
Parent terms: is a regulation of mitochondrial membrane permeability; part of programmed necrotic cell death
